microRNA set: Il6
Species: Mus musculus
Database: miEAA, miRTarBase mature

microRNAs (7):
- mmu-let-7i-5p
- mmu-miR-142a-3p
- mmu-miR-146a-5p
- mmu-miR-181b-5p
- mmu-miR-223-3p
- mmu-miR-410-5p
- mmu-miR-98-5p
